NCI-H2110
Homo sapiens, Harmonizome dataset COSMIC Cell Line Gene CNV Profiles

disease: non-small cell lung cancer (lung primary) (Cell Line Ontology, CLO_0008054)

Set type: cell line
Association: gene-cell line associations by copy number variation of gene across cell lines
Measurement: copy number variation by microarray

High copy number (781):
FST, VPS53, ARL15, NDUFS4, HSPB3, ST8SIA6, TRDMT1, VIM, ARL5B, STAM, ST8SIA6-AS1, TMEM236, HACD1, NSUN6, NES, MINDY3, C1QL3, MRPL24, SNX18, INSRR, YME1L1, PTCHD3, CUBN, EBLN1, HAPLN2,
LOC100130992, GPATCH4, MIR1915, CRABP2, ACBD5, MASTL, METTL25B, HDGF, PTER, TTC24, RAB18, SKIDA1, BCAN, RSU1, PRCC, LRRC37A6P, NAXE, ITGA8, ISG20L2, SH2D2A, CYCSP52, ZDHHC4, THNSL1, APBB1IP, BMI1,
PMS2CL, MIR765, RSPH10B, PMS2, KDELR2, NTRK1, EIF2AK1, ZNF853, FAM238A, PEAR1, ZNF12, ZNF815P, FAM238B, FAM238C, INTS15, CCZ1B, OCM, ARHGEF11, ANKRD26, CCZ1, LRRC71, CYTH3, PDSS1, IQGAP3, FAM220A,
ANKRD61, COMMD3, DAGLB, ABI1, AIMP2, COMMD3-BMI1, PIP4K2A, RAC1, SPAG6, RSPH10B2, ETV3, GRID2IP, ETV3L, USP42, ARMC3, LOC100499489, MIR555, JCAD, MSTO1, MICALL2, NEBL-AS1, PLXDC2, ASH1L, SMG5, SSR2,
SNX8, PAQR6, MIR4648, SCARNA4, TSACC, ARHGEF2, GPR158, GLMP, HOXA10-HOXA9, GON4L, EIF3B, TFAMP1, PMF1-BGLAP, NEBL, IQCE, LFNG, PMF1, MRM2, TMEM79, HOXA-AS3, GNA12, INTS1, RAB25, MIR4675, MAD1L1,
ARHGAP21, UBQLN4, JAZF1-AS1, CCT3, MAFK, SLC25A44, ZFAND2A, BGLAP, MEF2D, TMEM184A, TTYH3, NUDT1, VHLL, PTF1A, EVX1, POU5F1P4, SP4, AMZ1, KHDC4, HOXA3, DAP3, HOXA4, GPR158-AS1, ENKUR, LOC401296,
HOXA11-AS, C10orf67, LAMTOR2, MSRB2, MEX3A, SYT11, HOXA9, HOXA1, CHST12, HOTAIRM1, RAPGEF5, RUSC1, YY1AP1, BRAT1, MIR4655, HOXA7, HOXA11, MIR196B, MSTO2P, HOXA13, RXFP4, ASH1L-AS1, HOTTIP, ELFN1, PRTFDC1,
PSMG3-AS1, RIT1, HOXA5, SEMA4A, PSMG3, HOXA6, HOXA2, HOXA10, UNCX, CHLSN, ADAP1, MPP7, DNAAF5, PTCHD3P1, LMNA, MIR9-1, CDCA7L, DNAH11, SNX10, RUSC1-AS1, BAMBI, OTUD1, LYZL1, SUN1, MIR589,
RHBG, CYP2W1, ADAM15, ACTB, SKAP2, GPR146, WAC, SCAMP3, PKLR, WAC-AS1, ENTREP3, THBS3, CLK2, RNF216-IT1, KRTCAP2, FSCN1, HCN3, MIR5586, MKX, HIBADH, MIR9-1HG, GET4, MIR92B, RNF216, LINC02860,
EFNA4, EFNA3, EFNA1, LOC441204, COX19, SLC50A1, GBA1, DPM3, MIR339, FDPS, LINC00837, ODAD2, TRIM46, FBXL18, KIAA0087, MTX1, MUC1, LOC100131257, ABCB5, PBXIP1, TAX1BP1, FLAD1, SHC1, CKS1B, ZBTB7B,
LOC100505666, DCST2, PYGO2, JAZF1, RPL23P8, ARC, SP8, ADGRB1, MIR4258, PMVK, DCST1, LENEP, LINC00051, MAFA, SACK1H, CCDC166, LINC02878, THEM6, JRK, TSNARE1, MROH6, LOC100288181, PSCA, LY6D, LY6K,
LYNX1, PYCR3, GFUS, MIR4664, RHPN1-AS1, ZC3H3, RHPN1, GSDMD, EEF1D, ZNF707, TIGD5, MAPK15, LYPD2, SLURP1, MIR4472-1, PUF60, CYP11B1, ZFP41, EPPK1, GLI4, TOP1MT, C1GALT1, GPIHBP1, MIR937, SCRIB,
ZNF623, NRBP2, GML, ZNF696, ZNF517, UBE2Q1, ZNF7, SHE, TMED10P1, ZNF252P, MIR661, ARHGAP39, CDC42P3, CHRNB2, C8orf82, KCNN3, ZNF34, MROH5, ZNF16, RECQL4, SLC33A2, GPT, PPP1R16A, COMMD5, LY6S-AS1,
RPL8, LRRC14, LY6E-DT, LRRC24, ADAR, PTP4A3, LY6E, ZNF251, ZNF252P-AS1, ZNF250, ADCK5, SCRT1, IL6R, VPS28, PARP10, FBXL6, RPA3, FOXH1, GPR20, SLC39A4, ZFTRAF1, CATSPERQ, MIR939, CPSF1, PLEC,
MIOS, SLC52A2, TONSL, KIFC2, LY6H, MIR1234, GLCCI1, COL28A1, HAX1, AQP10, ATP8B2, OAZ3, AHR, MRPL9, COXFA4, MIR190B, RIIAD1, LOC100132111, LINGO4, LTAP1, ICA1, RORC, TDRKH, TPM3, THEM4,
THEM5, UBAP2L, PHF14, CELF3, C2CD4D, CFAP141, SNX27, NXPH1, SLC45A4, RAB13, RPS27, DENND4B, CREB3L4, H2BC21, SF3B4, OTUD7B, NUP210L, MTMR11, SLC27A3, CRTC2, BOLA1, GATAD2B, H2AC21, SV2A, INTS3,
JTB, SLC39A1, H2AC20, S100A3, S100A7, S100A6, SNAPIN, ILF2, S100A16, S100A14, S100A1, TSPAN13, ARL4A, S100A12, S100A2, S100A4, S100A5, AGR3, NPR1, S100A7P3, AGR2, ETV1, S100A13, SCIN, SNORA58,
CRPPA, S100A7A, PGLYRP4, S100A8, CHTOP, S100A9, CA14, DENND3, SOSTDC1, APH1A, C1orf54, VPS45, PLEKHO1, CGN, MEOX2, ANKMY2, MIR554, CHRAC1, LRRC72, ANP32E, VWDE, AGMO, TMEM106B, TUFT1, TIPE2,
SELENBP1, RFX5, SCNM1, TNFAIP8L2-SCNM1, LYSMD1, AGO2, THSD7A, PRPF3, MRPS21, ZNF687, SETDB1, POGZ, GABPB2, PI4KB, SEMA6C, CDC42SE1, DGKB, TMOD4, VPS72, PSMD4, CERS2, PSMB4, C1orf56, PIP5K1A, KCNK9,
PER3P1, MLLT11, MINDY1, TRAPPC9, BNIPL, ANXA9, PRUNE1, ARNT, RPRD2, PTK2, CTSK, CTSS, GOLPH3L, TARS2, ECM1, FALEC, HORMAD1, ENSA, ADAMTSL4, MCL1, MIR4257, COL22A1, MIR30B, MIR30D, FAM135B,
KHDRBS3, ST3GAL1, LOC286094, ZFAT-AS1, ZFAT, PLEKHG4B, LRRC14B, NSUN2, SRD5A1, CLPTM1L, SDHA, AHRR, IRX4, EXOC3-AS1, UBE2QL1, LOC100506688, MIR4457, SLC12A7, CCDC127, IRX2-DT, NKD2, IRX2, MIR4635, PDCD6, LINC02145,
LOC100996325, TRIP13, SLC9A3-OT1, TPPP, NDUFS6, MRPL36, EXOC3, SLC6A19, MIR4277, MIR4454, HHLA1, SLC9A3, CEP72, MIR4456, MED10, ADAMTS16, LPCAT1, SLC6A3, OC90, LOC728613, SDHAP3, SLC6A18, EFR3A, CFAP90, TERT,
IRX1, ROPN1L, DAP, FASTKD3, ZDHHC11, ATPSCKMT, MTRR, CMBL, CCT5, MARCHF6, ROPN1L-AS1, ANKRD33B, C5orf22, MIR4636, MIR5194, BASP1-AS1, ASAP1-IT1, DROSHA, TARS1, LOC729506, MIR4458, SUB1, RPL37, MARCHF11, NPR3,
CARD6, BASP1, TTC33, LOC340113, RETREG1, SNORD72, ZNF622, SEMA5A, TAS2R1, RXFP3, CYRIB, LOC100506548, ASAP1, SNORD123, PRKAA1, LOC401177, C7, MROH2B, SLC45A2, PLCXD3, C1QTNF3, ADCY8, AMACR, PTGER4, MYO10,
GSDMC, OTULINL, SLC1A3, GDNF-AS1, CPLANE1, DNAH5, LIFR, MIR4637, FYB1, SPEF2, MIR3650, WDR70, RICTOR, NUP155, C6, GDNF, EGFLAM-AS2, IL7R, LOC100130744, EGFLAM, ANKH, C9, EGFLAM-AS4, DAB2, NIPBL,
LOC648987, CCL28, OXCT1, TRIO, OSMR, LOC100132356, LOC153684, ZBTB35, CAPSL, LOC100506639, HMGCS1, FBXO4, GHR, ANXA2R, RIMOC1, LOC646719, UGT3A1, SKP2, TMEM267, CCDC152, RANBP3L, LMBRD2, FBXL7, MRPS30, MIR580,
PAIP1, C5orf34, UGT3A2, SELENOP, AGXT2, RAD1, FGF10, RAI14, BRIX1, HCN1, PRLR, TTC23L, DNAJC21, NNT, LOC340107, CCDC26, SNORA25, LOC100506388, RPH3AL, RFLNB, LIAT1, GRIK1, GRIK1-AS2, BACH1, USP25,
CCT8, LINC00189, SLC39A12, MAP3K7CL, MRC1, CACNB2, NRIP1, LOC388813, SAMSN1-AS1, SAMSN1, DNAJC1, HEMK2, MLLT10, RWDD2B, USP16, EMB, LTN1, MIR938, MIR604, CARD11, TNRC18, KIAA1217, SVIL, WIPI2, SLC29A4,
RBAKDN, PRKAR1B, RBAK, LOC442497, FAM20C, FLJ44511, ZNF890P, MIR603, PDGFA, GBA1LP, RBAK-RBAKDN, PAPOLB, RNF216P1, AP5Z1, RADIL, FOXK1, MMD2, MIR4656, TNS3, SDK1, C8orf33, CYP11B2, TDRD10, EXOSC4, MAF1,
DGAT1, GPAA1, BOP1, SHARPIN, MROH1, HSF1, CYC1, WDR97, GRINA, OPLAH, SPATC1, MIR1206, H2AC19, H3C14, H4C14, H2BC20P, MIR1207, MIR1205, MIR1208, BZW2, LINC02912, NDRG1, POU5F1B, CCN4, SLA,
TENT4A, MIR4278, HPYR1, DNAAF11, BRD9, LOC442132, PHF20L1, TMEM71, ADCY2, TG, KCNQ3, MTMR12, ZFR, MIR4279, ADAMTS12, LOC285692, PDZD2, GOLPH3, CTNND2, SNORA40, LSP1P3, CDH6, PRDM9, CDH10, CDH9,
PMCHL1, CDH12, GUSBP1, CDH18, MIR1204, PVT1

Low copy number (15):
DOC2B TPTE2 TUBA3C LINC00442 RNU6-52P LINC00421 MPHOSPH8 ZMYM5 GJA3 ANKRD26P3 ANKRD20A9P LINC00417 ZMYM2 PSPC1 TPTE
